# Childhood Desmoplastic Small Round Cell Tumor

Organism: Homo sapiens
Source: DisGeNET, all sources
Class: Neoplastic Process

Score 0.1 to 0.3 (2):
EWSR1 WT1

Score below 0.1, mostly text-mined (30):
- SS18 (SS18 subunit of BAF chromatin remodeling complex)
- SYT1 (synaptotagmin 1)
- CIC (capicua transcriptional repressor)
- BCOR (BCL6 corepressor)
- CD6 (CD6 molecule)
- DES (desmin)
- ERG (ETS transcription factor ERG)
- ETV1 (ETS variant transcription factor 1)
- ETV4 (ETS variant transcription factor 4)
- FOXO1 (forkhead box O1)
- FLI1 (Fli-1 proto-oncogene, ETS transcription factor)
- FUS (FUS DNA/RNA binding protein)
- IGF1R (insulin like growth factor 1 receptor)
- NFATC2 (nuclear factor of activated T cells 2)
- NKX2-2 (NK2 homeobox 2)
- PAX3 (paired box 3)
- PAX7 (paired box 7)
- PDGFA (platelet derived growth factor subunit A)
- SMARCB1 (SWI/SNF related BAF chromatin remodeling complex subunit B1)
- SSX1 (SSX family member 1)
- SSX2 (SSX family member 2)
- TSPAN7 (tetraspanin 7)
- NES (nestin)
- PATZ1 (POZ/BTB and AT hook containing zinc finger 1)
- CCNB3 (cyclin B3)
- MUC16 (mucin 16, cell surface associated)
- SLC29A4 (solute carrier family 29 member 4)
- SSX2B (SSX family member 2B)
- TEC (tec protein tyrosine kinase)
- DUX4 (double homeobox 4)

UMLS: C1332966
